Organism: Candida dubliniensis CD36
Source: Gene Ontology annotations
Aspect: biological process
Evidence codes: IEA electronic annotation

Genes annotated directly (2):
- RHO1 (Rho family GTPase): acts upstream of or within, IEA
- PKC1 (protein kinase C): acts upstream of or within, IEA

Further genes annotated to more specific terms (7):
- CAS4 (Cas4p)
- CBK1 (serine/threonine protein kinase)
- CD36_03260 (putative serine/threonine protein kinase)
- CKA1 (casein kinase 2 catalytic subunit)
- CST20 (mitogen-activated protein kinase kinase kinase kinase)
- MOB2 (Mob2p)
- SOG2 (Sog2p)

GO term: regulation of establishment or maintenance of cell polarity regulating cell shape
Any process that modulates the frequency, rate or extent of establishment or maintenance of cell polarity regulating cell shape.
Identifier: GO:2000769
Parent terms: is a regulation of cell shape; is a regulation of establishment or maintenance of cell polarity
Regulates: regulates establishment or maintenance of cell polarity regulating cell shape
Child terms with annotated genes: regulation of establishment or maintenance of bipolar cell polarity regulating cell shape (7); positive regulation of establishment or maintenance of cell polarity regulating cell shape (4)
